Organism: Sus scrofa
Source: Gene Ontology annotations
Aspect: biological process
Evidence codes: IEA electronic annotation

Genes annotated directly (1):
- ECE1 (endothelin converting enzyme 1): involved in, IEA

GO term: calcitonin catabolic process
The chemical reactions and pathways resulting in the breakdown of the peptide calcitonin.
Identifier: GO:0010816
Parent terms: is a hormone catabolic process
